Organism: Homo sapiens
Source: Harmonizome dataset GeneRIF Biological Term Annotations
Set type: biological term
Association: gene-biological term associations from literature-supported statements describing functions of genes
Measurement: association by literature curation

Genes (947):
ABCA1, ABCD2, ABCD3, ABL1, ACE, ACKR5, ACTA2, ACTB, ACTG2, ACTR2, ACTR3, ACVR1, ACVR1B, ACVRL1, ADAM15, ADAM17, ADAM33, ADAM9, ADAMTS1, ADAMTS5, ADAMTSL4, ADH1B, ADIPOQ, ADIPOR1, ADK,
ADM, ADORA2A, ADRB2, ADSL, AFF2, AGER, AGT, AGTR1, AGTR2, AHR, AHRR, AIF1, AIM2, AKAP12, AKR1C1, AKR1C2, AKT1, AKT3, ALDH3A2, ALMS1, ALOX12, ALOX15, ALOX5, ALPL, AMD1,
ANG, ANGPTL2, ANO1, ANPEP, ANXA1, AP3B1, APC, APEX1, APOA1, APOD, APOE, APP, APTX, AQP3, AR, AREG, ARG1, ARG2, ARNT2, ARSA, ASF1A, ATF2, ATF3, ATG5, ATIC,
ATM, ATMIN, ATP2A2, ATP6AP1, ATR, AURKB, B2M, BACE1, BACE2, BAX, BCL2, BCL2L2, BCL3, BDKRB2, BDNF, BECN1, BIRC5, BLM, BLOC1S1, BMI1, BMP2, BMP4, BMP6, BMP7, BMPR2,
BMX, BRAF, BRCA1, BRCA2, BRD2, BSG, BTG2, BUB1, C3, C5AR2, CA9, CADM1, CALCRL, CAMK2G, CAMP, CANT1, CAPNS1, CASP1, CASP3, CASR, CAST, CAV1, CAVIN1, CBL, CCL11,
CCL13, CCL17, CCL18, CCL2, CCL20, CCL21, CCL22, CCL26, CCL3, CCL5, CCN1, CCN2, CCN3, CCN4, CCN5, CCN6, CCNA2, CCND1, CCNE1, CCR1, CCR7, CCT7, CD14, CD207, CD226,
CD248, CD274, CD276, CD36, CD40, CD40LG, CD44, CD68, CD74, CD81, CDC25C, CDC34, CDC42, CDC6, CDH1, CDH11, CDH2, CDH23, CDH9, CDK2, CDK4, CDK6, CDKN1A, CDKN1B, CDKN2A,
CEBPB, CENPB, CFLAR, CHEK2, CHRM1, CHRM5, CKAP4, CLIC4, CLTC, CLU, CNR1, CNR2, COG7, COL11A1, COL14A1, COL1A1, COL1A2, COL3A1, COL5A1, COL6A3, COMP, CRABP2, CREB1, CSF2, CSF3,
CSK, CSPG4, CST1, CST2, CST3, CST6, CTCF, CTF1, CTNNB1, CTSA, CTSB, CTSD, CTSG, CTSK, CTSL, CTTN, CX3CL1, CX3CR1, CXCL1, CXCL10, CXCL11, CXCL12, CXCL14, CXCL5, CXCL8,
CXCR4, CYB5R3, CYC1, CYP19A1, CYP1A1, CYP3A4, CYSLTR1, DCLRE1C, DDB2, DDIT3, DDR1, DDR2, DEFA1, DEFB103B, DEFB4A, DGKZ, DIABLO, DICER1, DKK1, DKK3, DLK1, DMP1, DMPK, DNM1L, DNMT1,
DOK5, DPP4, DPP7, DVL2, DVL3, DYNC2I2, E2F1, E2F4, EBAG9, EDN1, EDNRA, EDNRB, EGF, EGFR, EGR1, EGR2, EGR3, EIF2AK3, EIF3E, EIF3I, EIF4EBP1, ELANE, ELAVL1, ELK1, ELN,
EMD, ENG, EP300, EPAS1, EPCAM, EPHA2, EPOR, ERCC2, EREG, ERG, ERRFI1, ESR1, ESR2, ETS1, ETS2, EZH2, F10, F12, F2, F2R, F2RL1, F2RL2, F3, F7, FA2H,
FANCD2, FANCG, FAP, FAS, FASLG, FASN, FBLN1, FBLN5, FBN1, FBN2, FBRS, FERMT2, FGF1, FGF10, FGF18, FGF2, FGF4, FGF5, FGF7, FGFR2, FH, FIBP, FKBP10, FKBP14, FLI1,
FLII, FMOD, FMR1, FN1, FOS, FOSB, FOXF1, FOXN3, FOXO1, FOXO3, FPR1, FRS2, FRS3, FSTL3, FTMT, FUS, FUT4, FXN, FYN, GAA, GADD45A, GALNS, GALNT3, GAMT, GAPDH,
GATA6, GBA1, GCSH, GDF15, GDF5, GHRHR, GHRL, GHSR, GJA1, GLA, GLB1, GMNN, GNAI2, GNAS, GNL3, GPER1, GPI, GRB2, GRK2, GSK3B, GSN, H2AX, H2AZ1, H6PD, HABP2,
HAS1, HAS2, HAS3, HAX1, HBEGF, HDAC1, HDAC2, HDAC4, HELLS, HGF, HHEX, HIF1A, HIPK2, HLA-B, HLA-G, HMGB1, HMGCR, HMOX1, HNRNPD, HOXA13, HOXA9, HPS5, HPSE, HRAS, HSD11B1,
HSD17B2, HSF1, HSPA4, HSPA5, HSPA8, HSPB6, HSPB8, HTT, HYAL2, HYI, HYOU1, IBSP, ICAM1, ID1, IDO1, IDUA, IFI16, IFIH1, IFNA2, IFNG, IGF1, IGF1R, IGF2, IGFBP1, IGFBP3,
IGFBP5, IGFBP7, IL10, IL11, IL13, IL13RA2, IL15, IL17A, IL17RA, IL18, IL1A, IL1B, IL1R1, IL1R2, IL1RN, IL21R, IL22, IL23A, IL25, IL2RG, IL32, IL33, IL34, IL4, IL6,
IL6R, IL6ST, IL7, IMMTP1, ING1, INPP5E, INSR, IRF1, IRF3, ITGA11, ITGA2, ITGA4, ITGA5, ITGAM, ITGAV, ITGB1, ITGB5, ITGB6, ITGB8, ITPR3, JAK2, JUN, KCNMA1, KCNN4, KDM2B,
KIF5B, KIZ, KLF4, KLRC1, KLRD1, KLRK1, KRAS, KRT8, LAMA3, LAMB3, LAMC2, LCN2, LDLR, LEP, LEPR, LGALS1, LGALS3, LGALS9, LMNA, LMNB1, LMNB2, LOXL1, LOXL2, LRP1, LRRK2,
LTBP1, LTBP2, LTF, LUM, MAD2L2, MAOA, MAP2K1, MAP2K4, MAP3K11, MAP4K3, MAPK1, MAPK12, MAPK14, MAPK3, MAPK8, MAPK9, MATN2, MC1R, MCL1, MDM2, MESP1, MESTIT1, MET, METAP2, MFF,
MFN2, MGP, MIF, MIR101-1, MIR101-2, MIR106B, MIR10A, MIR141, MIR145, MIR146A, MIR148A, MIR152, MIR154, MIR155, MIR155HG, MIR181C, MIR205, MIR21, MIR210, MIR216B, MIR218-1, MIR221, MIR222, MIR26B, MIR29A,
MIR323A, MIR375, MIRLET7A1, MKI67, MME, MMP1, MMP11, MMP12, MMP13, MMP14, MMP2, MMP3, MMP8, MMP9, MNS1, MORC3, MOV10, MPI, MRC2, MRPL37, MRPS22, MRTFA, MSTN, MT1A, MT1F,
MT1G, MT1X, MT2A, MT3, MTA1, MTOR, MUC1, MVP, MX1, MYBBP1A, MYC, MYCN, MYD88, MYH10, MYH9, MYOCD, MYOD1, NAMPT, NCK1, NCR1, NCR2, NDN, NDUFAF2, NES, NEU1,
NF1, NF2, NFE2L1, NFE2L2, NFKB1, NGFR, NIPBL, NLRP3, NOS1, NOS2, NOTCH1, NOTCH3, NOX4, NPC1, NPC2, NPPB, NR1I2, NR3C1, NREP, NSDHL, NTF3, NTF4, NTN1, NTRK1, NTRK2,
NTS, NUMA1, OCLN, OCTN3, OMD, OPA1, P2RX7, P2RY12, P4HA1, P4HA2, PA2G4, PAK2, PAK3, PALLD, PANK2, PANX1, PAPPA, PARK7, PCSK9, PDCD4, PDE4A, PDE4B, PDE4C, PDGFA, PDGFB,
PDGFC, PDGFD, PDGFRA, PDGFRB, PDLIM7, PDP1, PDPN, PEPD, PER1, PER2, PER3, PEX12, PEX16, PGK1, PHLDB2, PIK3CA, PIK3CB, PIK3CG, PIP5K1B, PLA2G4A, PLAT, PLAU, PLAUR, PLCB4, PLCG1,
PLD1, PLD2, PLG, PLK3, PLOD2, PML, PMM2, PMVK, POMC, POSTN, POT1, PPARG, PPARGC1A, PPBP, PRDX3, PRDX5, PRKAB1, PRKACA, PRKAR1A, PRKCA, PRKCB, PRKCD, PRKDC, PRKN, PROM1,
PRSS1, PSAP, PSEN1, PSEN2, PTBP1, PTCH1, PTEN, PTGDR, PTGER2, PTGER4, PTGES, PTGES2, PTGFR, PTGIS, PTGS1, PTGS2, PTHLH, PTK2, PTN, PTP4A3, PTPA, PTPRJ, PTTG1, PURA, QSOX1,
RAB4A, RAC1, RACK1, RAD17, RAF1, RALBP1, RAPGEF3, RARB, RARRES2, RB1, RECQL4, RELA, RET, RGS6, RHOA, RLN2, RMND1, RNASE3, ROBO3, ROCK1, ROCK2, RPS19, RPS24, RRM2B, RUNX2,
S100A1, S100A4, S100A8, SALL4, SAMHD1, SCARB1, SCN5A, SCO2, SCP2, SCUBE1, SCX, SEMA3A, SEMA3C, SERPINB2, SERPINE1, SERPINF1, SERPINH1, SFN, SFRP1, SFRP2, SGK1, SH3RF1, SHC1, SHH, SIRT1,
SIRT3, SIRT6, SKAP2, SKI, SKIL, SKOR1, SKP2, SLC16A4, SLC22A5, SLC25A29, SLC25A4, SLC2A1, SLC35C1, SLIT3, SLURP1, SMAD1, SMAD2, SMAD3, SMAD4, SMAD5, SMAD7, SMG8, SMN1, SMN2, SMPD1,
SMURF1, SNAI2, SNCA, SOD1, SOD2, SOD3, SORBS2, SOS1, SOX9, SP1, SP3, SP7, SPAG9, SPARC, SPHK2, SPP1, SPTSSB, SQSTM1, SRC, SRD5A1, SRD5A2, SREBF1, SREBF2, SRF, SSTR1,
SSTR2, SSTR3, SSTR4, SSTR5, ST18, STAT1, STAT3, SUMO1, SUN1, SYK, TAC1, TACR1, TAFAZZIN, TAP1, TBCB, TBX2, TBX5, TERF2, TERT, TET2, TET3, TFAM, TFPI2, TFRC, TGFA,
TGFB1, TGFB1I1, TGFB2, TGFB3, TGFBI, TGFBR1, TGFBR2, TGFBR3, TGM2, THBS1, THBS2, THY1, TIMM8A, TIMP1, TIMP2, TIMP3, TIRAP, TK2, TLR2, TLR3, TLR4, TMEM70, TMPO, TMPRSS11D, TMSB4X,
TNC, TNF, TNFRSF10B, TNFRSF11B, TNFRSF1A, TNFSF10, TNFSF11, TNFSF13B, TNFSF15, TNIP1, TNS1, TOP1, TP53, TP63, TP73, TREX1, TRPA1, TRPM7, TRPM8, TRPV1, TRRAP, TSHB, TSHR, TSLP, TTC19,
TWIST1, TXNDC5, TYK2, TYMP, TYMS, TYR, UBE2D3, UCP2, UCP3, ULBP1, ULBP2, UNC119, UNC50, UNC5B, UNC5C, UQCC1, USP11, USP16, USP7, UTF1, VCAM1, VCAN, VCP, VDR, VEGFA,
VEGFB, VEGFC, VIM, VIP, VIPR2, VPS39, VTCN1, WASF2, WEE1, WNT10B, WNT3A, WNT9B, WRN, WT1, WWTR1, XBP1, XIAP, XPO1, XYLT1, YAP1, ZBTB7B, ZEB1

Gene list: fibroblasts
